Organism: Drosophila melanogaster
Source: FlyBase phenotype annotations (phenotypic class, or the anatomical structure affected)

Genes whose perturbation gives this phenotype (1):
- MED19 (Mediator complex subunit 19): MED19<2> (somatic clone - Minute background) PMID:24786462

Phenotype: dorsal pedicellar campaniform sensillum
A campaniform sensillum that is one of around 40 sensilla arranged in 10 transverse rows on the dorsal side of the pedicel. It is elliptical with a low profile and socket (type 5). The central cuticular specialization has a raised profile, and the sockets are fused to the sockets of adjacent sensilla in the same row. It is around 3-4 micrometers in length.
Identifier: FBbt:00004415
Synonyms: d.Ped; dorsal pedicellar sensillum campaniformium; dPS
Parent terms: is a haltere campaniform sensillum; part of haltere pedicel
